Secretory diarrhea
Homo sapiens, Enrichr library DisGeNET

Set type: genes associated with a disease
Resource: https://www.disgenet.org

Genes (9):
SLC26A3 MYO5B IL13RA1 CFTR NHERF2 SLC9A3 SLC5A1 ABCC4 SPINT2
